# DTL

Organism: Homo sapiens
Source: miEAA, NPInter precursor

microRNAs (2):
hsa-mir-196a-2, hsa-mir-32
